Urethritis
Homo sapiens, Human Phenotype Ontology gene annotations

Inflammation of the urethra.

Identifier: HP:0500006
Parent terms: is a Abnormality of the urethra

Genes with this phenotype in their diseases (1):
- HLA-B (major histocompatibility complex, class I, B): Reactive arthritis (ORPHA:29207, occasional)
